Organism: Homo sapiens
Source: Harmonizome dataset PFOCR Pathway Figure Associations 2024
Set type: pathway
Association: protein-pathway associations extracted from figures in published literature
Measurement: association by literature curation

Genes (7):
MAEL MOV10L1 TDRD1 TDRD6 TDRD7 TDRD9 WDR77

Gene list: PMC3146245__F2
Genetic model for nuage assembly and piRNA pathway genes in mice (Pathway Figure Optical Character Recognition, )
Study: PMC3146245
Link: https://pfocr.wikipathways.org/figures/PMC3146245__F2.html
